# inner acrosomal membrane (GO:0002079)

Organism: Homo sapiens
Source: miEAA, GO Annotations indirect mature

microRNAs (1):
hsa-miR-335-5p
